Relations of Homo sapiens GTPBP8 in curated interaction databases, through Pathway Commons

GTPBP8 interacts with AMIGO3 (IntAct/BioGRID) [PMID 28514442, 33961781]; APP (BioGRID) [PMID 21832049]; ARHGAP24 (BioGRID) [PMID 36168627]; CDC23 (IntAct/BioGRID) [PMID 32296183]; COQ5 (BioGRID) [PMID 33961781]; FTL (BioGRID) [PMID 33961781]; HSPD1 (IntAct/BioGRID) [PMID 28514442, 33961781]; IMPDH1 (IntAct/BioGRID) [PMID 28514442]; KCNE3 (BioGRID) [PMID 33961781]; LAMP2 (IntAct/BioGRID) [PMID 28514442, 33961781]; MALSU1 (BioGRID) [PMID 33961781]; MAPT (IntAct) [PMID 26402096]; MRPL12 (IntAct/BioGRID) [PMID 28514442, 33961781]; MRPL21 (IntAct/BioGRID) [PMID 28514442, 33961781]; MRPS25 (BioGRID) [PMID 33961781]; NIT1 (IntAct/BioGRID) [PMID 28514442, 33961781]; PIPSL (BioGRID) [PMID 33961781]; RIGI (BioGRID) [PMID 32513696]; TEAD3 (IntAct/BioGRID) [PMID 24366813]; YBEY (IntAct/BioGRID) [PMID 28514442, 33961781]; ZRANB1 (BioGRID) [PMID 35944360].